# Breast_Chuang02_1618UpRegulated

Organism: Homo sapiens
Source: GeneSigDB
Tissue: Breast
Study organism: Human
Platform: Custom cDNA Array
Source paper: PMID 12414654, Table21

Upregulated by HP-  MEN-  TBH-treated breast cancer cells

Genes (27):
AKR1C2 DDIT3 DKK1 EDN1 EGR1 EPS8L2 FAS FDXR GDF15 HMOX1 HSPA1B LIF LRP6 MIA2 MT1H MT1X MT2A NQO1 PLA2R1 PPP2CB PSMD12 PSMD3 RCBTB1 RPL38 SLC35B3
UTP25 ZBTB4
